Organism: Homo sapiens
Source: Enrichr library Rummagene transcription factors
Set type: gene sets mined from supplementary tables of open-access papers
Resource: https://rummagene.com/

Genes (16):
RGL3, PRSS16, PTPN23, RAI1, RPTOR, RYR3, RNF220, RC3H2, QDPR, PRKAA2, SERPINB13, SCYL1, RASAL2, SCARA5, SECISBP2L, PPIP5K2

Set: PMC9810646-41598 2022 27273 MOESM1 ESM.docx-2-SGSM2 SGSM2
Study: PMC9810646
